# ETRETINATE

Organism: Homo sapiens
Source: Probes & Drugs

Targets (6):
- RXRG (retinoid X receptor gamma): agonist; drug target
- RARA (retinoic acid receptor alpha): agonist; drug target
- RARB (retinoic acid receptor beta): agonist; drug target
- RARG (retinoic acid receptor gamma): agonist; drug target
- RXRB (retinoid X receptor beta): agonist; drug target
- RXRA (retinoid X receptor alpha): agonist; drug target
